Organism: Homo sapiens
Source: Harmonizome dataset HMDB Metabolites of Enzymes
Set type: metabolite
Association: protein-metabolite associations by manual literature curation
Measurement: association by literature curation

Genes (34):
- CES1 (carboxylesterase 1)
- MOGAT1 (monoacylglycerol O-acyltransferase 1)
- CPT1A (carnitine palmitoyltransferase 1A)
- APOA1 (apolipoprotein A1)
- CETP (cholesteryl ester transfer protein)
- PNPLA4 (patatin like domain 4, phospholipase and triacylglycerol lipase)
- SLC27A1 (solute carrier family 27 member 1)
- MGLL (monoglyceride lipase)
- CD36 (CD36 molecule (CD36 blood group))
- LIPA (lipase A, lysosomal acid type)
- APOE (apolipoprotein E)
- CPT2 (carnitine palmitoyltransferase 2)
- PNLIP (pancreatic lipase)
- DGAT1 (diacylglycerol O-acyltransferase 1)
- MOGAT2 (monoacylglycerol O-acyltransferase 2)
- APOB (apolipoprotein B)
- LPL (lipoprotein lipase)
- PNLIPRP1 (pancreatic lipase related protein 1)
- P4HB (prolyl 4-hydroxylase subunit beta)
- LIPE (lipase E, hormone sensitive type)
- MOGAT3 (monoacylglycerol O-acyltransferase 3)
- PLB1 (phospholipase B1)
- PNPLA3 (patatin like domain 3, 1-acylglycerol-3-phosphate O-acyltransferase)
- LIPC (lipase C, hepatic type)
- APOC3 (apolipoprotein C3)
- APOA5 (apolipoprotein A5)
- PNLIPRP2 (pancreatic lipase related protein 2 (gene/pseudogene))
- DGAT2 (diacylglycerol O-acyltransferase 2)
- CPT1B (carnitine palmitoyltransferase 1B)
- LIPG (lipase G, endothelial type)
- LIPF (lipase F, gastric type)
- MTTP (microsomal triglyceride transfer protein)
- CEL (carboxyl ester lipase)
- APOA4 (apolipoprotein A4)

Set: TG(14:1(9Z)/22:0/24:1(15Z))
Link: http://www.hmdb.ca/metabolites/HMDB47846
